Organism: Homo sapiens
Source: Harmonizome
Sets of proteins targeted by drugs by manual literature curation

FGFR1 (3-[(3-(2-CARBOXYETHYL)-4-METHYLPYRROL-2-YL)METHYLENE]-2-INDOLINONE)
NOS2, NOS3 (5-Nitroindazole)
KCNH2 (Halofantrine)
FGFR1, FGFR2, FGFR3, FGFR4, HSPG2, NRP1 (Palifermin)
GART (10-CF3C(OH)2-DDACTHF)
IL13RA2, IL4R (AER001)
CHRM1, CHRM2, CHRNA2, PLA2G4A (Carbachol; An ammonium salt that has formula C6H15N2O2.Cl. (Chemical Entities of Biological Interest Ontology, CHEBI_3385))
FTL (Protoporphyrin Ix)
MGAM (Voglibose)
PDE4B ((R)-Mesopram)
CA1, CA2, CA4, CA7, SLC22A6 (Ethoxzolamide; 1,3-Benzothiazole substituted a sulfonamide and an ethoxy group at positions 2 and 6, respectively. A carbonic anhydrase inhibitor, it has been used in the treatment of glaucoma, and as a diuretic. (Chemical Entities of Biological Interest Ontology, CHEBI_101096))
GGPS1 ((2,2-DIPHOSPHONOETHYL)(DODECYL)DIMETHYLPHOSPHONIUM)
CES1, GRM5, SCN9A (Rufinamide)
RARA, RARB (Tamibarotene; A tetralin that has formula C22H25NO3. (Chemical Entities of Biological Interest Ontology, CHEBI_32181))
ATIC, DCK, DHFR, GART, SLC29A1, TYMS (Pemetrexed)
MB (Tetrazolyl Histidine)
HAO1 (N-Sulfo-Flavin Mononucleotide)
PPARA, PPARG (Reglixane)
EPOR (Peginesatide)
CA13 (N-(4-chlorobenzyl)-N-methylbenzene-1,4-disulfonamide)
TTR (Pentabromophenol)
CCR5 (Maraviroc)
ABCC2, ORM1, SLC5A1, SLC5A2, UGT1A9, UGT2B4 (Canagliflozin; A C-glycosyl compound that is used (in its hemihydrate form) for treatment of type II diabetes via inhibition of sodium-glucose transport protein subtype 2. (Chemical Entities of Biological Interest Ontology, CHEBI_73274))
SLC22A6 (Piperacillin; A penicillin that has formula C23H27N5O7S. (Chemical Entities of Biological Interest Ontology, CHEBI_8232))
LYZ (4-Aminophenylarsonic Acid; An organoarsonic acid that has formula C6H8AsNO3. (Chemical Entities of Biological Interest Ontology, CHEBI_49477))
ANPEP, BDKRB2 (Icatibant)
ADH1C, ADH4 (Cyclohexylformamide)
ACACB (Soraphen A; A macrolide and an agent highly effective against plant-pathogenic fungi. It was extensively researched for agricultural use until it was discovered to be a teratogen. (Chemical Entities of Biological Interest Ontology, CHEBI_9200))
ADA (Erdosteine)
SRC (PAS219)

Collection: DrugBank Drug Targets
